# selenoamino acid metabolic pathway

Organism: Homo sapiens
Source: Rat Genome Database Pathway Ontology annotations
Evidence codes: EXP inferred from experiment; IEA electronic annotation

Those metabolic reactions involved in the synthesis, utilization and/or degradation of selenoamino acids - amino acids in which a selenium atom replaces a sulfur atom. Examples include selenocysteine, selenohomocysteine and selenomethionine.

Genes annotated directly: EXP from SMPDB; IEA from KEGG (5):
CTH MARS1 PAPSS1 SCLY SEPHS2

Genes annotated directly: EXP from SMPDB (6):
METTL6, GGT1, MAT2B, CBS, MAT2A, AHCY

Genes annotated directly: IEA from KEGG (12):
- INMT (indolethylamine N-methyltransferase)
- KYAT1 (kynurenine aminotransferase 1)
- KYAT3 (kynurenine aminotransferase 3)
- MARS2 (methionyl-tRNA synthetase 2, mitochondrial)
- MTR (5-methyltetrahydrofolate-homocysteine methyltransferase)
- PAPSS2 (3'-phosphoadenosine 5'-phosphosulfate synthase 2)
- PSTK (phosphoseryl-tRNA kinase)
- SEPHS1 (selenophosphate synthetase 1)
- SEPSECS (Sep (O-phosphoserine) tRNA:Sec (selenocysteine) tRNA synthase)
- TXNRD1 (thioredoxin reductase 1)
- TXNRD2 (thioredoxin reductase 2)
- TXNRD3 (thioredoxin reductase 3)

Identifier: PW:0000133
Parent terms: is a metabolic pathway of other amino acids
